# nicotinate nucleotide salvage

Organism: Candida tropicalis MYA-3404
Source: Gene Ontology annotations
Aspect: biological process
Evidence codes: IEA electronic annotation

The generation of nicotinate nucleotide without de novo synthesis.

Genes annotated directly (1):
- PNC1 (nicotinamidase): acts upstream of or within, IEA

Identifier: GO:0019358
Synonyms: nicotinate nucleotide biosynthesis, salvage pathway; nicotinate nucleotide biosynthetic process, salvage pathway
Parent terms: is a nicotinate nucleotide biosynthetic process; is a pyridine nucleotide salvage
